L-tyrosine transmembrane transporter activity (GO:0005302)
Mus musculus, miEAA, GO Annotations indirect mature

microRNAs (19):
mmu-miR-17-5p, mmu-miR-19b-3p, mmu-miR-1b-5p, mmu-miR-26a-5p, mmu-miR-297b-3p, mmu-miR-329-3p, mmu-miR-362-3p, mmu-miR-377-3p, mmu-miR-466a-3p, mmu-miR-466b-3p, mmu-miR-466c-3p, mmu-miR-466d-3p, mmu-miR-466e-3p, mmu-miR-466f-3p, mmu-miR-466i-3p, mmu-miR-466m-3p, mmu-miR-466o-3p, mmu-miR-466p-3p, mmu-miR-467g
